Organism: Homo sapiens
Source: Harmonizome dataset GO Biological Process Annotations 2015
Set type: biological process

Genes (35):
- SND1 (staphylococcal nuclease and tudor domain containing 1)
- NCBP2 (nuclear cap binding protein subunit 2)
- LIMD1 (LIM domain containing 1)
- CNOT7 (CCR4-NOT transcription complex subunit 7)
- CNOT3 (CCR4-NOT transcription complex subunit 3)
- ASZ1 (ankyrin repeat, SAM and basic leucine zipper domain containing 1)
- MAEL (maelstrom spermatogenic transposon silencer)
- AGO2 (argonaute RISC catalytic component 2)
- HENMT1 (HEN methyltransferase 1)
- CNOT9 (CCR4-NOT transcription complex subunit 9)
- TDRD1 (tudor domain containing 1)
- TNRC6B (trinucleotide repeat containing adaptor 6B)
- PIWIL1 (piwi like RNA-mediated gene silencing 1)
- FKBP6 (FKBP prolyl isomerase family member 6 (inactive))
- WTIP (WT1 interacting protein)
- CNOT2 (CCR4-NOT transcription complex subunit 2)
- TNRC6A (trinucleotide repeat containing adaptor 6A)
- TDRD9 (tudor domain containing 9)
- CNOT1 (CCR4-NOT transcription complex subunit 1)
- ERI1 (exoribonuclease 1)
- CNOT10 (CCR4-NOT transcription complex subunit 10)
- CNOT11 (CCR4-NOT transcription complex subunit 11)
- CNOT8 (CCR4-NOT transcription complex subunit 8)
- PIWIL2 (piwi like RNA-mediated gene silencing 2)
- AJUBA (ajuba LIM protein)
- NCBP1 (nuclear cap binding protein subunit 1)
- CNOT6L (CCR4-NOT transcription complex subunit 6 like)
- TDRD12 (tudor domain containing 12)
- CNOT6 (CCR4-NOT transcription complex subunit 6)
- PIWIL3 (piwi like RNA-mediated gene silencing 3)
- PIWIL4 (piwi like RNA-mediated gene silencing 4)
- CELF1 (CUGBP Elav-like family member 1)
- TNRC6C (trinucleotide repeat containing adaptor 6C)
- PABPC1 (poly(A) binding protein cytoplasmic 1)
- TDRKH (tudor and KH domain containing)

Gene list: gene silencing by rna
Any process in which RNA molecules inactivate expression of target genes. (Gene Ontology, GO_0031047)
Link: http://amigo.geneontology.org/amigo/term/GO:0031047
